Organism: Xenopus laevis
Source: Gene Ontology annotations
Aspect: biological process
Evidence codes: IEA electronic annotation

Genes annotated directly (1):
- prex1.L (phosphatidylinositol-3,4,5-trisphosphate-dependent Rac exchange factor 1 L homeolog): acts upstream of or within, IEA

Further genes annotated to more specific terms (18):
batf.L cd40.S cracr2a.S fkbp1a.L nbn.L rab44.L rabl3.S rag1.L rag1.S rag2.S relb.L relb.S rnf168.L rnf8.L rnf8.S sanbr.L sbno2.L sbno2.S

GO term: leukocyte activation
A change in morphology and behavior of a leukocyte resulting from exposure to a specific antigen, mitogen, cytokine, cellular ligand, or soluble factor.
Identifier: GO:0045321
Synonyms: immune cell activation; leucocyte activation
Parent terms: is a cell activation; is a immune system process
Child terms with annotated genes: myeloid leukocyte activation (3); leukocyte activation involved in immune response (10); lymphocyte activation (14)
